GO term: CCR4-NOT complex
Species: Candida parapsilosis CDC317
Database: Gene Ontology annotations
Description: The Ccr4-Not complex is an eukaryotically conserved deadenylase that can initiate cytoplasmic mRNA decay, and reduce translation by releasing poly(A)-binding protein (Pab1/PABPC1). Ccr4-Not contains seven core subunits, including two poly(A)-specific exonucleases, Ccr4/CNOT6/CNOT6L and Caf1/Pop2/CNOT7/CNOT8.
Identifier: GO:0030014
Parent terms: is a intracellular protein-containing complex
Aspect: cellular component
Evidence codes: IEA electronic annotation

Genes annotated directly: part of, IEA (7):
- CCR4 (CCR4-NOT core exoribonuclease subunit)
- CDC39 (CCR4-NOT core subunit)
- CPAR2_109710 (CCR4-NOT core subunit)
- CPAR2_805580 (CCR4-NOT core subunit)
- NOT4 (CCR4-NOT core ubiquitin-protein ligase subunit)
- NOT5 (CCR4-NOT core subunit)
- POP2 (CCR4-NOT core DEDD family RNase subunit)
